Relations of Homo sapiens RILP in curated interaction databases, through Pathway Commons

RILP interacts with EIF2S1 (BioGRID) [PMID 33961781]; GRB10 (BioGRID) [PMID 33961781]; KIF1A (BioGRID) [PMID 33961781]; KPNA2 (BioGRID) [PMID 21988832]; LDB2 (IntAct/DIP/BioGRID) [PMID 18330356]; ORC3 (BioGRID) [PMID 33961781]; OSBPL1A (IntAct/BioGRID) [PMID 30721249, 33961781]; PLEKHM1 (IntAct) [PMID 25500191]; RAB34 (BioGRID/HPRD) [PMID 12475955, 33961781]; RAB7A (BIND/IntAct/DIP/BioGRID/HPRD) [PMID 11179213, 11448994, 15933719, 18552835, 18787122, 25080504 and 11 more]; RAB7B (BioGRID) [PMID 18552835]; RCHY1 (BioGRID) [PMID 21988832]; RDX (BioGRID) [PMID 33961781]; RIGI (BioGRID) [PMID 32513696]; SNF8 (BioGRID) [PMID 17010938]; SPRED1 (IntAct) [PMID 32814053]; TGFBR2 (IntAct) [PMID 32814053]; TRIM25 (BioGRID) [PMID 33961781]; TRIOBP (BioGRID) [PMID 33961781]; UACA (BioGRID) [PMID 33961781]; VCL (IntAct) [PMID 25500191]; VPS11 (IntAct/BioGRID) [PMID 25445562]; VPS16 (IntAct/BioGRID) [PMID 25445562]; VPS18 (IntAct/BioGRID) [PMID 25445562]; VPS36 (BioGRID) [PMID 17010938].
RILP interacts with VPS39 (IntAct/BioGRID) [PMID 25445562]; VPS41 (IntAct/BioGRID) [PMID 25445562].